Compound: PD217455
Species: Homo sapiens
Database: Probes & Drugs

Targets (6):
- NPSR1 (neuropeptide S receptor 1): biochemical pActivity 4.7
- FTL (ferritin light chain): biochemical pActivity 4.95
- EPHX2 (epoxide hydrolase 2): biochemical pActivity 7.86
- HPGD (15-hydroxyprostaglandin dehydrogenase): biochemical pActivity 4.5
- MAPT (microtubule associated protein tau): biochemical pActivity 4.47
- ALDH1A1 (aldehyde dehydrogenase 1 family member A1): biochemical pActivity 4.5
